Organism: Schizosaccharomyces pombe
Source: Gene Ontology annotations
Aspect: molecular function
Evidence codes: IEA electronic annotation

Genes annotated directly: enables, IEA (5):
SPOM_SPAC13C5.05C, pgm1, pgm2, gpm1, SPOM_SPAC1296.01C

Further genes annotated to more specific terms (1):
pmm1

GO term: intramolecular phosphotransferase activity
Catalysis of the transfer of a phosphate group from one position to another within a single molecule.
Identifier: GO:0016868
Synonyms: intramolecular transferase activity, phosphotransferases; phosphomutase activity; phosphotransferase activity, with regeneration of donors, apparently catalyzing intramolecular transfers
Parent terms: is a intramolecular transferase activity
Child terms with annotated genes: phosphoacetylglucosamine mutase activity (2); phosphoglucomutase activity (1); phosphomannomutase activity (1); phosphoglycerate mutase activity (1); phosphopentomutase activity (1)
